GO term: somatostatin receptor activity
Species: Sus scrofa
Database: Gene Ontology annotations
Description: Combining with somatostatin to initiate a change in cell activity. Somatostatin is a peptide hormone that regulates the endocrine system by signaling via G protein-coupled somatostatin receptors. Somatostatin has two active forms produced by proteolytic cleavage: a 14 amino acid peptide (SST-14) and a 28 amino acid peptide (SST-28).
Identifier: GO:0004994
Synonyms: GHIH receptor activity; growth hormone-inhibiting hormone receptor activity; somatotrophin release inhibiting factor receptor activity; SRIF receptor activity; SST receptor activity
Parent terms: is a neuropeptide receptor activity
Aspect: molecular function
Evidence codes: IBA biological aspect of ancestor; IEA electronic annotation

Genes annotated directly (4):
- SSTR3 (somatostatin receptor 3): enables, IEA
- SSTR2 (somatostatin receptor 2): enables, IEA
- SSTR5 (somatostatin receptor 5): enables, IEA; IBA
- SSTR1 (somatostatin receptor 1): enables, IEA; IBA
